Gene set: Response to antipsychotic treatment in schizophrenia (reasoning)
Species: Homo sapiens
Database: Harmonizome dataset GWAS Catalog SNP-Phenotype Associations
Link: https://www.ebi.ac.uk/gwas/search?query=Response to antipsychotic treatment in schizophrenia (reasoning)
Set type: phenotype
Association: gene-phenotype associations by manual GWAS curation
Measurement: genetic association by data aggregation from genome-wide association and other genetic association studies

Genes (8):
- HUNK (hormonally up-regulated Neu-associated kinase)
- LRRC4C (leucine rich repeat containing 4C)
- WWOX (WW domain containing oxidoreductase)
- ZFP90 (ZFP90 zinc finger protein)
- LYZL4 (lysozyme like 4)
- MAP3K9 (mitogen-activated protein kinase kinase kinase 9)
- PRKCZ (protein kinase C zeta)
- PID1 (phosphotyrosine interaction domain containing 1)
